spliceosomal complex assembly
Candida dubliniensis CD36, Gene Ontology annotations

The aggregation, arrangement and bonding together of a spliceosomal complex, a ribonucleoprotein apparatus that catalyzes nuclear mRNA splicing via transesterification reactions.

Identifier: GO:0000245
Parent terms: is a protein-RNA complex assembly; part of mRNA splicing, via spliceosome
Aspect: biological process
Evidence codes: IEA electronic annotation

Genes annotated directly (1):
- CD36_17600 (uncharacterized protein): acts upstream of or within, IEA
